# GO0005771 multivesicular body

Organism: Rattus norvegicus
Source: miEAA, miRWalk GO mature

microRNAs (3):
- rno-miR-1-3p
- rno-miR-133a-3p
- rno-miR-133b-3p
